# actinic keratosis

Organism: Mus musculus
Source: Alliance of Genome Resources disease annotations
Evidence codes: IEA electronic annotation

White or pink lesions on the arms, hands, face, or scalp that arise from sun-induced DNA DAMAGE to KERATINOCYTES in exposed areas. They are considered precursor lesions to superficial SQUAMOUS CELL CARCINOMA.

Associated genes (4):
- Oca2 (oculocutaneous albinism II): implicated via orthology, IEA based on OCA2 (Hsa)
- Tgfb1 (transforming growth factor, beta 1): marker via orthology, IEA based on TGFB1 (Hsa)
- Knstrn (kinetochore-localized astrin/SPAG5 binding): implicated via orthology, IEA based on KNSTRN (Hsa)
- Cyp26a1 (cytochrome P450, family 26, subfamily a, polypeptide 1): marker via orthology, IEA based on CYP26A1 (Hsa)

Identifier: DOID:8866
Synonyms: actinic (solar) keratosis; actinic keratoses; senile hyperkeratosis; SK - solar keratosis; solar keratosis
Parent terms: is a pre-malignant neoplasm; is a keratosis
